P02753 Methionine biosynthesis
Homo sapiens, miEAA, miRWalk Pathways mature

microRNAs (4):
hsa-miR-484, hsa-miR-10a-5p, hsa-miR-193b-3p, hsa-miR-106b-5p
